PAX9
Homo sapiens, Harmonizome dataset JASPAR Predicted Human Transcription Factor Targets 2025

paired box 9. This gene is a member of the paired box (PAX) family of transcription factors. Members of this gene family typically contain a paired box domain, an octapeptide, and a paired-type homeodomain. These genes play critical roles during fetal development and cancer growth. The specific function of the paired box 9 gene is unknown but it may involve development of stratified squamous epithelia as well as various organs and skeletal elements. [provided by RefSeq, Jul 2008] (NCBI Entrez Gene Database, 5083)

Link: https://ncbi.nlm.nih.gov/gene/5083
Set type: transcription factor
Association: target gene-transcription factor associations predicted using known transcription factor binding site motifs
Measurement: association by computational motif search

Genes (2500):
H4C15, GYG2, HECA, TRIM6-TRIM34, TBC1D3I, TFDP1, SLC39A13-AS1, OBSCN, DUT-AS1, H3C7, TBC1D3L, TBC1D3, TBC1D3B, UBE3C, GPAA1, TBC1D3G, SDF4, PLIN4, GALNT18, TAFAZZIN, PHOSPHO1, RBAK-RBAKDN, PTS, MPC1, CHAMP1,
ZNF429, TPGS1, NPIPA8, RAB1B, TMED7-TICAM2, PHC2, TGM2, LGALS9C, USP29, PTPN11, RPL6, EIF4E3, HMGN1, MC1R, IL31, ZNF670, RPL36, APOC4, FAM174C, H2BC4, RAB8A, GCSH, APOC3, LMAN2, DGCR6L,
RASL10A, ERICH4, NTSR1, TIMM22, TCF23, CHD6, ARHGEF15, LZTFL1, ZNF77, USP43, SBDS, TSSC4, PRKRIP1, POM121, NPIPA2, PAGE5, MRPL34, GNPDA1, NPC1L1, CHADL, NDUFA1, SET, MAP4K2, MUC6, CDK2AP2,
KANK1, SCO2, CDH17, CYP4F11, CASP7, TPRX1, PRAMEF33, NPIPB12, FREM3, FOXRED1, SRPRA, SNTB1, SPMIP10, LRIF1, RELB, RAB11FIP3, SLC25A37, ENTHD1, TCF24, C1QL1, KLF13, SLC25A34, CXXC1, ANAPC2, DSC3,
CLTCL1, ASMTL, LYPD3, ACSM2A, TRA2B, NUDT19, VCF2, F7, LAMP1, GALP, CALM3, TFG, CEP152, MAN1B1, GUCY2C, DPEP3, SERPINB5, TEX30, SLC29A3, SCT, STARD5, TMEM147, RNF103-CHMP3, MAN2C1, HUS1,
RPS27L, MRPL37, CREBRF, NPR2, VDAC2, GOLGA6L6, GOLGA6L1, GOLGA6L24, GOLGA6L26, MYH7B, PRNP, FAM236C, GC, TRAPPC2, OFD1, MSH6, HSD17B12, CSGALNACT1, EYA2, SLC25A51, SBSN, KIFC1, ATP5IF1, ZNF780B, ANXA8L1,
ISG15, NTMT1, NPRL2, CYB561D2, GOLGA8B, ING3, POLR2J3, ELK4, CDKL1, SIMC1, UBE2N, FGF4, DNAH14, NAA11, LY6K, NLRX1, ASB7, TMTC2, CELF6, RETREG1, FAM25G, CALY, PKD2L1, TMEM14C, CEP57L1,
CHMP5, GRID2, IER3IP1, CENPX, LRRC37A2, SEPTIN1, UXT, CNOT6, HMOX1, IARS1, RNASEH1, TSTD2, TRIM49D2, GFAP, DHX34, PROC, ZNF766, RAD23A, ELOF1, RAB3B, RBM6, USP44, BEX2, NUDCD2, H3-5,
NWD1, LAMP2, STX1A, PDLIM2, BPIFB2, TIA1, CSF2RA, ZNF107, SAMD12, UBB, MBD5, PCDHA6, NEDD8-MDP1, KIR2DS2, WDFY4, ZNF19, CCDC117, XAGE1A, NDUFS8, PIK3R2, SBK3, MRPL40, ADAMTS17, TMEM14B, FHAD1,
PCNX4, PSTPIP2, GDNF, NTSR2, HRNR, MPP3, PLA2G4F, ZNF592, ZKSCAN2, NHLRC1, SERPINE1, RUMY1, ABL1, FNDC10, SYNPO2L, DCLRE1C, ZDHHC18, NAT8, SLC35B3, SYVN1, SLC38A2, ECHS1, CAMLG, CFAP44, FOXA3,
RNASE1, ZNF565, PKMYT1, SIRT2, DDX47, CPA4, SMIM44, ZFP36, PRAP1, DDAH2, NANS, KLHL26, MFN2, HVCN1, SUPT20HL1, MX2, SPINT2, RGS5, CLSTN1, ACTL7B, GPD1L, ZNF555, CES3, KCNK6, CHMP1B,
KIF9, PLEKHO2, SYCP2, INPP5D, TCTN2, ZNF250, TCEANC, EHD2, RNF113A, MIURF, SCAF11, ZNF442, TMEM207, F13A1, GTF2IRD2B, COX14, PPP1R27, BBS2, TRIM65, VANGL1, HDAC4, NAA35, HES4, STYK1, ZNF383,
MBOAT1, RRP7A, PLIN1, MEA1, SMIM29, ANGPTL8, SLC39A5, SLC6A17, FREY1, COL25A1, CLIC3, LGALS3, PINX1, SLMAP, P2RY8, ASMT, PDZD7, SLC38A8, NPIPB11, PAGE1, TAC4, PRR20G, RNASE7, DNAJC17, THSD7B,
MRGPRX3, PKN2, DUSP12, ITM2C, RNF20, COQ7, ATOSA, CEMP1, PHLPP1, NUDT7, TTC17, WDR37, CHTF18, CLDN7, TRAPPC2L, KCNK16, OOEP, TNFAIP1, IFT20, NDUFAB1, CHMP2A, USP2, DRC11L, MED27, ATRIP,
PLSCR3, TRANK1, CAMKK2, PPARG, NIF3L1, HTR1F, CSHL1, MARCHF4, SNTN, PITHD1, CORIN, PPP2R5C, MAGI3, GALNT11, NSUN5, OR2T34, ADRA2A, ARRB2, SFSWAP, CS, CEP95, ANKRD18A, LENG8, TCP11L1, SBNO2,
RPIA, EIF2AK3, PFN3, DEDD, TMEM201, POPDC2, DPH3, NEU4, MAML1, FOXO3B, SLC25A36, CTRC, ALOXE3, OPN1MW3, CXCL17, ICAM4, PSMD11, POLGARF, TSPAN18, SPAG11B, PRH1, TAS2R14, NECTIN4, PRRG2, CDYL,
DNAJC22, GSTA4, KLF10, PRR5L, DYRK4, ZSCAN1, CTDP1, GOLGA3, GARIN5A, CERS1, FGF13, CDHR5, UBA2, MAP3K8, CYB5B, MYLK2, KPNA5, MIER1, DNAI4, TLR9, NLRC3, NSUN3, DHFR2, PDCL2, CSH2,
CSH1, TRRAP, PAGE2B, STIMATE, STIMATE-MUSTN1, RFX1, ZNF829, ZNF568, SLC25A12, METAP1D, POFUT4, AQP6, POLR1B, LITAFD, ACHE, CSTB, MAB21L1, TSPAN1, SON, RNLS, RSPH3, IAH1, ZNF606-AS1, RNF135, PBOV1,
KLHL28, INKA1, S100A9, RTL8C, STOX1, LOXL2, CLCN6, MTHFR, GCDH, ATP5MGL, UGGT2, TMEM126A, PON2, ANAPC7, ANXA2, SCGB1D1, OXNAD1, PPP2R3C, SLTM, DCAF4L2, COPE, CC2D1B, TRAIP, NUPR2, KLK9,
PHKG1, FUT3, INVS, ERP44, OAF, URB1, MIDN, TTC6, TGFBRAP1, ZFP82, SPATS1, PLPP5, VMA21, PACSIN1, MAGEC3, TRIM63, IQCF6, EVI5L, RPS27, CTPS1, PGAM5, COG5, TENT4B, ELOVL1, DAPK1,
INHA, EXOSC8, CIMAP1D, SULT1A1, H1-4, ZNF799, ZNF443, RBMY1J, MTCH1, DCPS, ZNF813, KCTD12, ZNF273, POTEF, TRIM49, DLL1, KBTBD8, RTEL1, STMN3, SDE2, POT1, SLC25A23, OR56B4, DSPP, CDK5R1,
PRAMEF5, PLCH2, TRIM28, ERCC1, PAX1, BORCS5, TTF1, UBE2G2, GMPR, ITGA8, OR52K1, VPS39, PDCD6, NIT2, H2BW1, PET117, ABLIM3, LRRC74B, SNAPIN, ZBTB43, ZNF44, CSPG5, NRAS, STX18, NSFL1C,
PNPLA2, TCEA1, DNAAF2, TIGD5, GRM8, SUV39H2, TTC1, TMEM63C, CLDN9, WFDC3, DNTTIP1, BBC3, NRP1, MORN5, NDUFA8, CPT2, BMERB1, BTBD8, BANF1, EIF1AD, PGM2, AVPR1B, NMNAT3, GPANK1, EXOC1L,
SRSF11, LRRC40, LYL1, FGF22, RWDD3, CCNA1, TRMT61B, EIF4E, IKZF4, GK, VGLL4, NR4A2, CHCHD10, MMP11, HNRNPAB, TICAM1, ZNF329, SPCS1, CBFA2T2, PTPRE, AGBL2, CALHM3, SESN1, PSMB6, ZNF451,
GLYCTK, SH3BGRL3, SLC25A31, EIF5B, DUSP14, XYLB, ZNF570, GYPC, CRKL, ZNF181, KCNH8, COL9A3, GLT8D2, HCFC2, C1QB, PPP1R14A, ZAP70, NEU2, PPP1R14B, NEDD8, PIGN, RELCH, MRPS5, ZP4, TMED5,
CTSH, AGA, ENKUR, CLDN5, DYNC2I2, SNRPN, B4GALT2, PITPNB, LYN, GPT2, APOBEC3B, CLEC17A, ZNF211, KLHL4, ZNF12, CD2AP, DUOX2, DUOXA2, KHK, PMVK, CARNMT1, SSX1, CYP4F8, TREX1, TMEM205,
CPZ, EGFLAM, LSM12, S100A6, ZNF280C, DPYSL3, TAF11L7, TAF11L8, RLF, CKAP2, CCDC9, RBSN, ZNF236, LRP11, VPS28, ARK2C, SAFB2, LY6G6F, LY6G6F-LY6G6D, FITM1, RNF141, GMPPB, RNF227, ENDOG, LOC112694756,
DDTL, CCNI, SMCO1, HROB, CNKSR3, ZNF763, MDM4, SPG11, RTL6, ZNF823, KLC3, SPI1, FAM236B, RBKS, MRPS24, BICRA, MYO1E, PSORS1C2, GOLGA6L7, DNTTIP2, ACER3, DUSP8, PGLS, CRYBB3, PAIP1,
NRDE2, ZSCAN21, EML4, SAMTOR, ACBD5, CDK15, LINS1, MOBP, AKT1, NUP50, SSH1, SEMA4C, SETD6, IGFLR1, PYDC1, ZNF653, BCDIN3D, BRICD5, KARS1, NASP, MRFAP1L2, HPD, CD19, PWWP2B, TOR1B,
ACOT6, CORO1A, DELE1, SCLY, ST20-MTHFS, FA2H, ZNF585B, STON2, CCN2, TOMM5, KNDC1, GORAB, MED15, CLTC, ZNF660, LONRF2, KIRREL1, SERPINH1, SNX5, REELD1, GSAP, MPV17L2, ZNF253, PABPC4, ZKSCAN5,
DDX41, ZNF729, KIF27, MMAB, OAT, MIEN1, IL1RAPL2, RSL24D1, FKBP5, STXBP5L, GH1, ABI3, SUV39H1, RHOA, RPS8, MCUB, MAGT1, USP48, PTPRN, RAX, TMX1, ST13, H2AC11, SLCO1B1, SPATA32,
ASIC2, KLHL30, EVA1B, TCEAL1, SND1, SUFU, PHYKPL, PIKFYVE, PPTC7, TFF1, ZNF789, PNMA6A, UCP3, LCE5A, CRACD, TMEM270, SPDYE5, SPDYE21, ZNF736, ZC3H12C, PADI2, RAB11FIP4, LYSMD2, TMOD2, HAS3,
PRMT2, ZNF497, DHRS11, IZUMO4, MOB3A, TMEM123, MTHFD2L, LDB2, CDADC1, HORMAD2, ZNF202, RNF170, ADRM1, KCNQ4, ARL14, PCDH11X, PCDH11Y, PGM2L1, SRFBP1, MCU, LILRA6, DDX24, IFI27L1, AQP10, ZNF197,
EXTL1, PPP1R2C, MCCC2, SLC1A7, ZNF257, SLC6A7, GOLGA6A, CIART, COASY, SLC25A29, VASP, IL7R, TBC1D1, PPP4R1, TBCB, CTAG1A, RBM5, OSBPL6, SACK1H, ZNF625, LDLR, ADAMTS13, ARSK, SKIC3, KIF18A,
METTL15, PKDREJ, SH2D5, ERVV-1, PSMD4, HJURP, NCOA3, IDH1, ZNF771, ZNF844, SLC24A4, CKAP5, VRK2, ADGRB1, TAF4B, PKP1, CERS4, ZNF283, CST2, CCR9, CYP2W1, NDUFS5, AGTPBP1, TEKTIP1, CLK4,
KLKB1, GNA11, SLC29A4, UGDH, BRMS1L, TM9SF2, DYNLT2B, FAM133B, APOE, EEA1, POLR1F, APOBEC3C, OR6K6, UBE4B, PUS7L, PBX1, TRIM25, SAPCD2, PPP1R9B, LTA, MAPK8, CCN6, ZNF114, TENT4A, TMEM233,
HMMR, PSMA4, IER2, STX10, PRR23B, ERC2, KLK11, PTGDS, NAV3, FABP3, RPL7, LNCOG, SPDYE14, SLC25A22, IFT57, NLGN3, SS18, SPSB1, MCMBP, GNA12, SLC3A1, PRR7, MT3, PTGES, ZNF846,
ACTA2, POU5F1B, MND1, BSCL2, PAPSS1, SLC9A7, ACSL6, CCDC68, SYCP2L, GPR25, SCAMP3, PAH, GANC, TATDN2, ZFP37, PRDM1, NUP98, PGAP2, MARCHF6, UNC93B1, UROC1, RHBDL1, ZNF337, RYR1, TAF1,
CD300LD, SYF2, MORC1, CTU1, TP53I11, QRFPR, PIGG, ZNF721, ZNF33A, MASP2, PRDX5, MARCHF5, RABL3, KCNS1, STC2, FXYD4, HAL, CYP8B1, GRIN2C, BAX, SERINC5, TRIM37, IL17F, STMP1, PROZ,
TTPA, SLX1A, SLX1B, RNFT1-DT, SLC25A42, PENK, RHOQ, PLS3, RPS12, TOPORS, CHGA, SSB, ATXN2L, UGT3A2, ATP6V0A1, ATP6V0E2, MATN3, MPV17, MPHOSPH8, SAMD4B, GMFG, CC2D1A, PTGR2, FPR2, FAM3C,
CSMD1, SOAT2, TTLL2, PARP10, NMD3, PSG3, LIMS1, NKX3-1, CMTR1, KEAP1, NAP1L5, BEX3, THAP8, WDR62, MTA2, MGAT4B, H3-4, WASF1, CDC40, ITPRIPL2, AHDC1, LCORL, PLEKHA2, ASAP3, SELENOT,
ADAM12, ZBTB46, GMPR2, SLCO1B3, IFNL2, ZC3H14, GNG8, HERC5, TPI1, BUB3, LY9, CCDC166, ZNF891, ZNF10, SSR4, ATAT1, PHACTR4, N4BP1, GPS1, LSM11, TMEM185A, MCTS2, KRTAP4-9, LOC100996750, CCDC90B,
IL13RA2, KRTAP3-1, SSU72, HAT1, DBNDD1, DRC4, FARSB, MFSD2B, SMAP2, HMGXB4, APOA2, AFG1L, NOP56, RTCA, FOXQ1, EN2, EHBP1, CAPN7, ARHGEF26, ASH1L, MSTO1, CRTC1, ZNF723, BCL10, OTUD3,
ANTKMT, ZNF699, ADAM10, PLA2G4C, SLC23A1, ARGFX, MS4A10, HECW2, ANKLE2, TMEM101, EIF4G3, SOD2, PAX3, PARS2, CDK14, SERPINA2, PNCK, CFAP70, ZNF416, TAC1, WDR6, ZNF627, KIF5B, SPPL2B, LSM7,
HERC3, CHCT1, SMIM12, LONP1, CAMK1, PLPP7, HTR3D, PDE6A, IKZF1, CYB5R2, RFPL3, RBFA, RNF10, UQCC1, PLGLB2, CYP2S1, LRIG2, FLCN, CAVIN3, PSAT1, PANK4, PPP3CA, PRAMEF26, MYBPHL, TTLL11,
MTMR7, BAHCC1, NUDT10, TSLIG3C, TAF11L9, TAF11L10, PECAM1, SCGB2A2, PRR27, CNOT3, SMIM10L2B, TRIM73, KCNJ18, AKR1B10, UNC50, COA5, FYTTD1, IRF2-DT, IRF7, NPM3, BEAN1, REXO4, CHURC1-FNTB, MED28, MIPEP,
LAP3, TEPSIN, PARG, CARD16, RNF149, ALPK1, TIFA, SPDEF, RAET1E, APOF, IQSEC3, RBM23, SH2D4B, KRTAP11-1, CLPX, KMO, IP6K3, ROCK2, TAF5, PXMP4, ANKRD42-DT, ANGPT4, BSDC1, IFNAR2, ITIH5,
RPUSD1, GOLGA6L22, MFSD6L, CPM, TIE1, RNASE10, TMEM38A, LONP2, TREH, FAM124A, EEF2, PKD1L3, UPP2, TMEM42, PCSK6, MIEF2, KLHL33, ZNF567, FBXO21, ABCC8, WASHC2A, WASHC2C, SAR1A, MTHFD2, FGF6,
TPRN, RPAP1, LYRM1, GAPVD1, ZC3H11C, SOX17, DNAJB2, FBXO5, MAPRE1, PGAP4, AMY1C, CDCP2, LNX1, OR52D1, NME4, SLC25A21, ELP2, SLC39A6, COX4I2, CACNA2D3, EDEM1, SULF1, VDR, STAT5B, NPPA,
PSTK, ZMYND19, FAM181B, DLX2, MYF5, DNAJC25-GNG10, PKN1, PTPN3, PALM2AKAP2, CLBA1, IMPDH2, HFM1, TMCO6, ZNF821, RFC4, FMO3, ZNF835, NRP2, CUL9, ZBTB48, PCCB, CRLF2, ANPEP, ZNF765, QKI,
PLET1, PI3, AGAP4, IMMP1L, JOSD1, DNAI7, EMC10, UPF3A, MUC21, UTY, GTPBP6, MADD, CPA5, UBXN4, KCNK4, MAU2, PON1, ZNF32, LAMC3, GXYLT1, MTPN, RCAN3, IL20RA, ZNF217, LCE4A,
NUP153, NPAS2, FN1, TRIM69, SLC25A52, AGRP, SDHC, CCDC142, LRP8, SCGB1C2, STRIP1, PLBD2, CAPN13, C1QTNF9B, TNFSF14, MTA1, TUBA3E, FAM177A1, RHOXF2, UMAD1, SCGB2A1, ANKRD40, UNC80, CENPL, MICALL2,
DDX43, ELAPOR2, LTN1, PNMA3, EPHA4, SIKE1, HSF2, MICB, ABCC4, TEX36, SPSB2, WFDC13, AKR7L, ACR, NUDT8, OR4N4, OR4N4C, PPIL6, TBX5, SRRM1, UBE2B, CDKL3, DST, UBE2D2, HSD17B7,
OTC, RTP3, RPGR, DLST, STT3A, LAMP3, TMEM223, PPIL3, UBXN2B, CRYBG2, SEMA3B, ZNF780A, PCMTD2, S1PR4, SLC4A1AP, SUPT7L, HNRNPLL, RAB7A, ZNF165, SULT6B1, FNDC3A, GID8, AKIP1, DENND2B, AASDH,
MRPS23, RPP14, HTD2, NUSAP1, PLK5, EIF4B, WDR33, C1QL2, TRIM15, TMEM151A, ST6GALNAC2, PPP3CB, NOTCH2NLB, RPA4, SIGLEC12, DGCR8, PHYHIPL, RAB38, GDF9, AURKB, TLNRD1, BNIP3, ZNF280A, NTHL1, PTGES3,
UTP14C, MCM6, GPAT4, VPS37B, UBR2, DENND3, VWDE, ASPSCR1, MRPL51, DEPDC1B, PMP22, A2ML1, KRTAP5-2, GALNS, MIIP, SHOX, ELOVL3, ATP2B1, FAM78B, TLN2, ZNF728, TATDN1, VPREB3, MRPL45, ZCCHC13,
MRPL17, SNU13, HAMP, FLNA, BTN3A3, DIPK1A, MSANTD4, SLC6A16, RPH3AL, GCFC2, COX5A, SGK3, STAT3, GABRR3, UQCC4, LDAH, ZNF808, TMEM192, ANXA5, TGM1, REG1B, ZDHHC21, PRPF19, BORA, DROSHA,
WIZ, PRR20E, HIPK4, TCF25, PLAU, SIK3, ISLR, EHBP1L1, MMP24, NLGN1, KLHDC7B, CCDC180, NAB1, RBM43, ZNF707, ACADL, P2RY14, ZNF684, LRRC45, GALNT1, ACY3, MRPL39, HPN, SIX2, SUMO2,
PFN2, ALX3, FARS2, LYRM4, TET2, GNAZ, FLII, AMZ1, TSPAN15, ADO, LETM2, PNPLA3, RNF111, GPR151, CADPS, ADGRG3, DNAJB6, ZNF57, LTO1, GOLGA6L25, OBP2B, TRADD, PRSS3, STX2, UTP14A,
SMIM15, COQ6, HSPB7, ABHD12B, TPP2, SLC1A6, SLC5A1, ZC3H3, ANKRD61, ABHD1, ZNF256, RNF150, FAH, ZNF862, NIPSNAP3A, MRPL49, FAU, NBEA, ALDH18A1, MAD2L1, SOX10, CNBD1, KHSRP, BRAT1, TNRC6B,
LAPTM4A, UFSP2, CALR, MIA3, CASP3, OR2M2, PLAT, HSBP1, SLC37A2, RPS11, LTF, OR10W1, NME6, HNRNPCL4, GIMAP1, GIMAP1-GIMAP5, ITSN1, NUAK1, TKFC, STX6, TXN2, DSN1, ANKRD60, CMTM8, TRPT1,
ZNF593OS, SH2D6, TSGA13, USP18, TMEM230, AQP4, PRAMEF15, PCDH10, DNASE2, AIPL1, SIGLEC14, SIGLEC5, CDKN3, ZNF569, ACAD8, EYA4, MAST2, RBMY1B, RBMY1D, METTL13, DMAP1, SMARCB1, ZNF33B, TMEM171, NT5E,
RNF130, SORL1, DIAPH1, AMER3, ZFHX3, SEM1, PDIA6, SLC15A4, RAB27B, DEFB116, TRAPPC1, CNTROB, MRPS27, CD302, KREMEN2, CNRIP1, SLC22A25, APOL2, ARHGEF6, OR5K2, U2SURP, FGFRL1, AEBP1, KIF24, NUDT2,
SPINK4, PHRF1, FAM209B, EIF3K, MAP4K1, TBC1D14, BHLHA9, SLC19A1, ALOX5AP, CTNND1, SLC25A11, CROCC, SIRT6, ANKRD24, VGLL3, EDDM3B, HS3ST3A1, TEX13B, NBPF6, GLOD5, RIOX1, RARRES2, BCL2L1, VWA3A, ARMC1,
CENPW, AKT2, WRNIP1, ROM1, CD1B, TLR5, DCTN6, CCSAP, IFT81, OR10AC1, SH2D2A, SLC22A8, CLEC6A, ZNF513, TRIM26, RBPJL, ARSD, LOXHD1, HINT1, AQP12B, A3GALT2, RNASEL, TMEM71, RAD18, ZNF493,
HOXD8, CD84, CASC3, LCA5, FAM107B, AZGP1, PRAM1, NXF2, LMTK2, RPE65, FAM169A, CPTP, INTS11, WDR5, UQCRC1, IST1, DCANP1, ACTR10, PSMA8, DNASE1L2, PRAMEF20, PTPRA, SULT1A2, PEAR1, CXCL6,
TGFBI, ANXA10, TMEM218, TMEM11, AURKA, CSTF1, UGGT1, SLC25A5, LRIG1, RFFL, KLK13, TEX10, COMMD8, CHN1, UBAP2, EIF4G1, SPTBN4, CCDC107, DDR2, TACC1, E2F4, DNPH1, CCDC200, ID3, NUP107,
RNF13, ATP5F1E, HLF, FANCD2, NODAL, EMC7, ACTR8, PIGH, LHX9, PLTP, MYRIP, TBX2, PRKCA, VASN, NDUFAF6, TBC1D8B, INPP1, CYP2D7, DCLK1, HERC6, GOLGA8R, GOLGA8O, GOLGA8K, GOLGA8G, CD22,
ESPNL, CRYGN, GAS2L1, EPX, IFNL4, FNIP1, TAAR2, TMC5, IGDCC3, ZNF423, INSL3, ZBED1, CD93, TMUB2, PSORS1C1, EN1, WDR54, RBMXL1, KYAT3, DEDD2, PRIMA1, ACAP3, ACP5, MAGEA11, DIP2B,
BCL2A1, DAND5, SPIRE2, DRD2, RIMS2, KRTAP15-1, SLC12A5, TAS2R1, PLPPR3, SH3D19, G6PC1, CSAG2, RPL3L, TIAM1, KAT2A, NT5C2, VPS50, RAB11FIP5, PDHA1, ARTN, ZMYND12, PPCS, PDE4A, XIRP1, CRTC2,
ACO2, RTBDN, TUSC3, ZNF345, ZNF790, SEC24B, TBCK, MRPL13, ZBTB11, BTBD3, ADGRG4, EID2, ISG20L2, AIG1, GAPDHS, CUEDC1, LYST, BANP, GGTLC2, ZNF341, ZFP30, FERMT3, REC8, ZFAND4, SEC31A,
THAP9, WIPI2, PCDHGC5, B9D2, IDI1, TP53BP2, CFAP410, BOLA1, H2AC21, ANKRD6, WDFY2, ZC3H12B, ZC4H2, RFT1, GIMAP7, IL20RB, UBA5, TNFRSF6B, FGF17, ASGR1, ZNF772, GALM, DMAC2, ETHE1, SPSB3,
PDE11A, FBF1, MARK2, SMYD3, CDK20, C2CD4D, AMY2A, LRRC26, ASNS, DHH, PCYT2, GPR26, DAG1, FRAT2, MROH5, NGFR, PHAF1, LHX6, SKA2, COPS8, FBXL7, HDAC7, CDCA7L, SP8, SMU1,
CCDC78, HAGHL, CCDC110, CHRM3, DMPK, DNM2, RNGTT, ACSM1, ITGB1, GPCPD1, TTC21A, PCDHGA5, ABHD5, RNASEH2B, SLC25A41, DMBX1, DTWD1, FAM227B, NIM1K, FBXO31, FSD1L, COX6A1, GRK5, RNF19A, DBNL,
BRINP2, LALBA, LCN2, CYP4A11, TMEM82, SCARF1, MYOZ3, KCNE5, SNRPD2, ZNF582, NBPF10, SGSM1, MZT2B, PIK3R3, GPR61, ART3, SNRNP200, ARHGDIB, CMSS1, AKR1C3, NCKAP5L, SLC25A39, MZB1, C2CD5, CYP2C19,
JMJD4, LACTB, EFCAB14, ARFGEF2, XPO4, ACOX1, GON7, TRIM41, NPIPB2, H2AC7, EEF2K, CCSER2, STIL, MEPE, ABCD2, ZNF136, MUSK, LMBR1, OR2C1, PPAN-P2RY11, H2AX, LIMS3, PSMA6, POLR2J2, POLR2J,
CLDN6, DGKE, TARBP2, ACACB, NDFIP2, NPY, SNAP47, PYDC5, RGS2, KLC4, PSMD9, FOXR1, CR1, VENTX, ASPRV1, BICDL2, RAB3D, MLKL, MOGAT3, ZNF500, ZBTB3, ARHGEF38, MYL5, IRF5, DIS3L2,
INPP5E, EFCAB12, CFAP97D1, NCBP1, FOXN1, SESN3, AMER1, EBLN1, GAS1, DNASE1, SLX4, PUM1, CLIP2, IL16, WDR48, MGME1, ZRSR2, TRIM56, RPS28, NDUFA7, QTRT1, RBBP8, RBM33, SHOX2, ODAD3,
PTPRJ, HOOK1, FRAT1, ZNF608, TNFRSF10D, ERLIN1, MRS2, KCNN3, VRK1, CDC42, TIMM10, RPS3A, ARPC5L, RPL35, CEACAM7, CDHR1, HUNK, CRIPTO3, RAB17, PSMD6, OIP5, DDX49, ASXL3, CTSW, HERPUD1,
PEA15, NME3, TOB1, H2BC13, CORO7-PAM16, DNAJA3, PHF3, GRAMD1A, SEMA5A, PCDHB8, ZNF534, POLR3E, RTP5, XPNPEP3, DLG1, TNK1, ST8SIA6, TMC2, DNM1, CPEB4, RALGPS2, RXRB, JADE2, POLA2, PIP4P1,
GALNTL6, EIF4ENIF1, NAIP, KIR3DL1, LY75-CD302, RPL22, CYP17A1, NPTX2, SLC5A4, LMX1A, PRKCB, SPINK6, UBD, PICK1, PRRT1B, UBA52, CACYBP, LTBP3, PMP2, SP4, COL17A1, ZNF454, KLHL1, NR1H2, MIOX,
ZC3H6, TAL2, OR10G8, OSGIN2, RPL27, SURF2, NCF2, CISD1, TMA7B, ACBD6, USP17L30, USP17L21, USP17L28, USP17L22, USP17L23, USP17L20, USP17L5, USP17L29, USP17L26, USP17L27, USP17L24, USP17L25, USP17L19, USP17L17, USP17L15,
USP17L13, USP17L12, USP17L11, USP17L18, DEXI, APLN, TRIM75, ERICH5, OR7G1, SLC22A17, TRIM13, IL1R1, GIN1, TBX20, NAXE, SERPINB2, OR8G3, PRPS1L1, DPH7, PFKFB1, ENPP7, RTF1, DPY30, MRI1, GIT1,
SESN2, OR1M1, HIC2, TMEM60, PHTF2, EIF1B, SNAP29, ZNF845, TCTA, AKR1E2, ATAD2, RPAIN, SCLT1, PAX8, LRRC19, TRIM60, YARS1, ALOX15B, PYCR1, SPMIP9, BPIFB3, NBPF4, IFT140, ERCC6, USP33,
GPR101, PEX19, CAND2, TNS1-AS1, PHF20, RASSF2, GLO1, KLHL34, RACGAP1, TPTE2, SRRM3, TTLL6, RUBCNL, GTF2A1, ARRDC4, MYCN, RNF145, ACTN1, STYXL1, RTN4R, RND2, VAT1, IFNA1, TMEM52B, ANXA3,
TAF7L, PLK2, AMN, OTUD7A, SLIT3, GDI1, ZNF761, CDKN2B, UNC93A, RABGGTA, SMAD2, TUBA1B, ZNF860, PCDHGB1, FAM151B, PHPT1, STPG1, RPL32, CLDN17, COL1A2, KIF21A, FOXL2NB, FOXL2, PCP4L1, TOM1L1,
CSNK1A1L, EEF1AKMT3, PRIM1, TAS1R2, TPCN2, VSX1, ZNF704, FUOM, YME1L1, SEPTIN5, CTC1, SLC2A4RG, MAGEA8, RCVRN, ANKS1A, TAF11, SHISA3, NR4A3, NAA20, ANKRD13C, SCAMP5, FOCAD, MAL2, THAP3, TEK,
SF3B5, BANK1, PACS1, ARSF, SUGP1, LINGO2, AKTIP, OR7A5, OR7C1, TSSK1B, ENDOU, CCP110, TLR10, GAD1, TEX22, SFRP5, GJA3, H3C13, KCNA2, GJB1, GTPBP10, PTCH1, TMEM67, INMT, STC1,
CCL5, MLF1, VKORC1, KPRP, SERPINB10, NALF2, ZNF511, EPS8L2, RAPGEF1, RXFP1, CITED4, SSX2, SSX3, DPEP2NB, CD300LG, MSH2, NSUN7, TBR1, ZNF837, GPS2, PDE4C, AGA-DT, TPK1, EXOSC4, CDIP1,
MIB2, CEP20, RIPPLY3, DPP6, KRT8, FAM149A, RMDN2, DNER, RRM2B, AVPR1A, GGA3, MRPS7, ARC, OR2T1, NFIX, SKIDA1, MTMR12, PPP1R3F, ARMC9, IRX3, MBOAT7, FSD1, ZFHX2, THTPA, PILRB,
TSC2, RPP30, AP1S3, FOXE1, OASL, RHBG, SSX4B, CRADD, SPDYE8, PTTG1IP, ITFG2, ZFYVE16, UBE2A, FBXL6, U2AF1L4, PSENEN, QPCT, MRPL53, DNAJB12, OR56B1, HS3ST1, COG8, OR10H4, LIPT2-AS1, SLC13A2,
CCDC74A, CD5, UBE2I, OSBPL8, NSMCE3, FOXL1, NRSN1, STK4, PLCG1, KRTAP19-5, RNF138, IPO5, GPHA2, MRPL43, CSRP1, NDUFC1, RPL37, PLAG1, NUB1, ALPP, KLF2, PIGQ, NHLRC4, TEX11, FAM3B,
MRPL55, POGZ, SYT8, NFRKB, PRSS54, GINS3, APRT, DCLRE1B, DYNLRB1, GALR3, TMEM174, CDCA8, DCTD, LRRC9, FXYD6-FXYD2, CIMIP2C, BNIP3L, KCNG1, EIF3M, D2HGDH, DDX56, MREG, PLOD3, KIF21B, RPAP3,
H2BC3, TCIRG1, PGLYRP1, GSDMD, PLEKHF2, SV2B, EIF6, TMEM208, COLEC12, SCD, LRRC42, HSPG2, SH3GL3, OR5C1, RPL36A-HNRNPH2, SLC35B4, MUC15, CD59, POLN, HAUS3, PTGER3, TSEN15, DRD4, HSPA12B, NR6A1,
TOP2A, ZAR1, ERBB3, IKBKE, CYP4F2, IFRD2, ARHGAP8, HOXC4, OTOR, CRBN, CORO2A, DOCK11, MORN3, TEAD1, ZSWIM4, NUP133, BOLA2B, RNF125, GPN3, MTUS1, POLR2I, INTS15, LY96, ZUP1, SCUBE1,
SUMO1, SEPSECS, NQO1, CEP162, TNNI3, GYG1, ATP5ME, METTL18, TAGLN3, ADCY10, IP6K2, CD86, ECHDC2, ZNF275, SEC23IP, HARBI1, REG4, TLN1, CREB3L4, SRP54, ALDH16A1, MTX2, PEBP4, INS-IGF2, INS,
LRRC31, RASGRP4, TMEM18, ILDR1, VN1R4, CD160, ACADS, SLC60A2, LHPP, METTL14, KLLN, MLDHR, MPC1L, GOLT1A, P2RX4, SLC5A9, PLVAP, MSLN, MRGBP, CLEC14A, PHF10, SPIN2A, ZNF551, MAGED4, CALB1,
ZNF394, CD96, LKAAEAR1, FNBP1L, PAICS, LGALS7B, COQ8A, BCL3, AFAP1L2, CCR6, LZTS3, BTNL8, FAM78A, SLC46A3, PFN1, SEMA3A, CYP21A2, SH3BGRL, NPIPB15, MGAT5B, NSF, ANKRD52, NEK5, NPM2, KY,
GPR139, AGO1, P3H2, BDKRB1, SERPIND1, SPG21, MGAM, COL11A1, ZDHHC1, USP13, CCL14, DHDDS, IFT38, GLRX2, PARP11, ZNF883, CD226, PLK4, H2AC4, LYPD5, YIPF7, SLC9A9, TRIM47, APOO, NPIPB5,
CCDC174, ATP5PO, FPR1, EREG, CRY1, DIS3, SEPTIN8, PDZD2, FTH1, KLHL22, CCL25, B4GALNT4, SERTM1, LRRC10B, APOBEC3A_B, RAB30, NME1, EXOC3L2, FRK, KRTAP4-4, RPL23A, PSMG3, CRYGB, HJV, SLC14A1
